type 2 mitophagy
Sus scrofa, Gene Ontology annotations

The selective autophagy process in which a mitochondrion is degraded by macroautophagy in a process initiated by mitochondrial depolarization (mtDepo) followed by Parkin binding, and ubiquitination of outer membrane proteins, to remove potentially harm-inducing dysfunctional/damaged mitochondria.

Identifier: GO:0061734
Synonyms: Park2-mediated mitophagy in response to mitochondrial depolarization; parkin-mediated mitophagy in response to mitochondrial depolarization; PRKN-mediated mitophagy in response to mitochondrial depolarization
Parent terms: is a mitophagy
Aspect: biological process
Evidence codes: IEA electronic annotation

Genes annotated directly (3):
- HDAC6 (histone deacetylase 6): involved in, IEA
- MFN2 (mitofusin 2): involved in, IEA
- OPTN (optineurin): involved in, IEA
